Sclerosing cholangitis
Homo sapiens, Human Phenotype Ontology gene annotations

Cholangitis associated with evident ductal fibrosis that develops as a consequence of long-standing bile duct inflammatory, obstruction, or ischemic injury; it can be obliterative or nonobliterative.

Identifier: HP:0030991
Synonyms: Fibrous cholangitis
Parent terms: is a Cholangitis

Genes with this phenotype in their diseases (14):
- RFXAP (regulatory factor X associated protein): Immunodeficiency by defective expression of MHC class II (ORPHA:572, frequent)
- KIF12 (kinesin family member 12): cholestasis, progressive familial intrahepatic, 8 (OMIM:619662, 1/4)
- RFX5 (regulatory factor X5): Immunodeficiency by defective expression of MHC class II (ORPHA:572, frequent)
- CD40LG (CD40 ligand): hyper-IgM syndrome type 1 (OMIM:308230, 11/56)
- DOCK8 (dedicator of cytokinesis 8): combined immunodeficiency due to DOCK8 deficiency (OMIM:243700, 7/136)
- NRAS (NRAS proto-oncogene, GTPase): Langerhans cell histiocytosis (ORPHA:389, very rare)
- DCDC2 (doublecortin domain containing 2): isolated neonatal sclerosing cholangitis (OMIM:617394, 4/4)
- ABCB4 (ATP binding cassette subfamily B member 4): Low phospholipid-associated cholelithiasis (ORPHA:69663, very rare)
- RFXANK (regulatory factor X associated ankyrin containing protein): Immunodeficiency by defective expression of MHC class II (ORPHA:572, frequent); MHC class II deficiency 2 (OMIM:620815, 1/16)
- CLDN1 (claudin 1): neonatal ichthyosis-sclerosing cholangitis syndrome (OMIM:607626, 3/3)
- ITGAV (integrin subunit alpha V): immune dysregulation, neurodevelopmental defects, and colitis (OMIM:621375, 1/2)
- MAP2K1 (mitogen-activated protein kinase kinase 1): Langerhans cell histiocytosis (ORPHA:389, very rare)
- REL (REL proto-oncogene, NF-kB subunit): immunodeficiency 92 (OMIM:619652, 1/1)
- CIITA (class II major histocompatibility complex transactivator): Immunodeficiency by defective expression of MHC class II (ORPHA:572, frequent)
